GO term: positive regulation of extrinsic apoptotic signaling pathway in absence of ligand
Species: Rattus norvegicus
Database: Gene Ontology annotations
Description: Any process that activates or increases the frequency, rate or extent of extrinsic apoptotic signaling pathway in absence of ligand.
Identifier: GO:2001241
Synonyms: positive regulation of extrinsic apoptotic signalling pathway in absence of ligand
Parent terms: is a positive regulation of extrinsic apoptotic signaling pathway; is a regulation of extrinsic apoptotic signaling pathway in absence of ligand
Regulates: positively regulates extrinsic apoptotic signaling pathway in absence of ligand
Aspect: biological process
Evidence codes: IEA electronic annotation; IMP mutant phenotype; ISO sequence orthology; ISS sequence or structural similarity

Genes annotated directly (7):
- Ppp2r1b (protein phosphatase 2 scaffold subunit A beta): involved in, ISO
- Jak3 (Janus kinase 3): involved in, ISO
- Inhba (inhibin subunit beta A): involved in, ISS; IEA; ISO
- Ret (ret proto-oncogene): involved in, ISO
- Htra2 (HtrA serine peptidase 2): involved in, IEA; ISO
- Unc5b (unc-5 netrin receptor B): involved in, IMP PMID:21172653
- Dapk3 (death-associated protein kinase 3): involved in, IMP PMID:21172653

Genes annotated directly: acts upstream of or within, ISO (8):
Bax, Ctnna1, Nf1, Ppp1ca, Ppp2r1a, Srpx, Tgfb2, Wwox
